Organism: Homo sapiens
Source: PTMsigDB
Category: disease-associated sites curated by PhosphoSitePlus

Proteins with sites that go up (7):
- BAD (BCL2 associated agonist of cell death): S75 up; S99 up; PMID 24909179
- CTNNB1 (catenin beta 1): K394-ub up
- H1-2 (H1.2 linker histone, cluster member): T146 up; PMID 24601643
- H1-4 (H1.4 linker histone, cluster member): T146 up; PMID 24601643
- HSF1 (heat shock transcription factor 1): T120 up; PMID 31409638
- P68431: S10 up
- ROCK2 (Rho associated coiled-coil containing protein kinase 2): S1366 up; PMID 22273145

Proteins with sites that go down (1):
- TUBA1A (tubulin alpha 1a): S165 down; PMID 30176291

Signature: breast adenocarcinoma
